Human immunodeficiency virus Rev protein (HIV rev)
Therapeutic Target Database, clinical trial target

Gene: HIV rev
Synonyms: rev; Regulator of expression of viral proteins; Anti-repression transactivator; ART/TRS
Function: Escorts unspliced or incompletely spliced viral pre- mRNAs (late transcripts) out of the nucleus of infected cells. These pre-mRNAs carry a recognition sequence called Rev responsive element (RRE) located in the env gene, that is not present in fully spliced viral mRNAs (early transcripts). This function is essential since most viral proteins are translated from unspliced or partially spliced pre-mRNAs which cannot exit the nucleus by the pathway used by fully processed cellular mRNAs. Rev itself is translated from a fully spliced mRNA that readily exits the nucleus. Rev's nuclear localization signal (NLS) bindsdirectly to KPNB1/Importin beta-1 without previous binding to KPNA1/Importin alpha-1. KPNB1 binds to the GDP bound form of RAN (Ran-GDP) and targets Rev to the nucleus. In the nucleus, the conversionfrom Ran-GDP to Ran-GTP dissociates Rev from KPNB1 and allows Rev's binding to the RRE in viral pre-mRNAs. Rev multimerization on the RRE via cooperative assembly exposes its nuclear export signal (NES) to the surface. Rev can then form a complex with XPO1/CRM1 and Ran-GTP, leading to nuclear export of the complex. Conversion from Ran-GTP to Ran-GDP mediates dissociation of the Rev/RRE/XPO1/RAN complex, so that Rev can return to the nucleus for a subsequent round of export. Beside KPNB1, also seems to interact with TNPO1/Transportin-1, RANBP5/IPO5 and IPO7/RANBP7 for nuclear import. The nucleoporin-like HRB/RIP is an essential cofactor that probably indirectly interacts with Rev to release HIV RNAs from the perinuclear region to the cytoplasm. Interacts with DDX1; the interaction is necessary for proper subcellular localization of this protein.

Drugs by highest clinical status
Phase 1: ATI-0917 (inhibitor); Ad35-GRIN/ENV
